Organism: Homo sapiens
Source: Enrichr library DisGeNET
Set type: genes associated with a disease
Resource: https://www.disgenet.org

Genes (17):
- TCHP (trichoplein keratin filament binding)
- HACE1 (HECT domain and ankyrin repeat containing E3 ubiquitin protein ligase 1)
- MIR197 (microRNA 197)
- MYC (MYC proto-oncogene, bHLH transcription factor)
- AKT1 (AKT serine/threonine kinase 1)
- BCL6 (BCL6 transcription repressor)
- DLEU1 (deleted in lymphocytic leukemia 1)
- PIK3CG (phosphatidylinositol-4,5-bisphosphate 3-kinase catalytic subunit gamma)
- PIK3CB (phosphatidylinositol-4,5-bisphosphate 3-kinase catalytic subunit beta)
- TLR9 (toll like receptor 9)
- BCL2 (BCL2 apoptosis regulator)
- BRCA2 (BRCA2 DNA repair associated)
- PARP1 (poly(ADP-ribose) polymerase 1)
- IRAK4 (interleukin 1 receptor associated kinase 4)
- HSP90AA1 (heat shock protein 90 alpha family class A member 1)
- PIK3CD (phosphatidylinositol-4,5-bisphosphate 3-kinase catalytic subunit delta)
- PIK3CA (phosphatidylinositol-4,5-bisphosphate 3-kinase catalytic subunit alpha)

Gene list: Adult Burkitt Lymphoma
